Relations of Homo sapiens CROCC in curated interaction databases, through Pathway Commons

CROCC interacts with BMI1 (IntAct) [PMID 34316702]; BRD2 (BioGRID) [PMID 30554943]; BRD4 (BioGRID) [PMID 30554943]; BRDT (BioGRID) [PMID 30554943]; CCHCR1 (DIP) [PMID 26297806]; CCP110 (IntAct) [PMID 35709258]; CDK5RAP2 (IntAct/DIP) [PMID 26297806, 35709258]; CEP131 (DIP) [PMID 26297806]; CEP152 (IntAct/DIP) [PMID 26297806, 35709258]; CEP250 (DIP) [PMID 26297806]; CEP63 (IntAct) [PMID 35709258]; CFTR (IntAct) [PMID 36012204]; CNTROB (IntAct) [PMID 35709258]; CROCCP2 (IntAct/BioGRID) [PMID 28514442, 33961781]; DTX2 (BioGRID) [PMID 35198878]; EPS15L1 (BioGRID) [PMID 33961781]; ESR1 (IntAct/BioGRID) [PMID 31527615]; EZR (BioGRID) [PMID 22863883]; FLT4 (IntAct/BioGRID) [PMID 35384245]; G3BP1 (IntAct/BioGRID) [PMID 26496610]; GAN (BioGRID) [PMID 26460568]; GAPDH (IntAct/BioGRID) [PMID 30021884]; GIT1 (IntAct/BioGRID) [PMID 28514442]; H2BC9 (IntAct/BioGRID) [PMID 30021884]; HDAC1 (IntAct/BioGRID) [PMID 26949739].
CROCC interacts with HDAC8 (IntAct/BioGRID) [PMID 23752268]; HDGF (BioGRID) [PMID 22863883]; HNRNPL (BioGRID) [PMID 28611215]; KLC3 (HPRD) [PMID 12427867]; KRT222 (BioGRID) [PMID 33961781]; MAGOH (IntAct/BioGRID) [PMID 26496610]; MYC (IntAct) [PMID 21150319]; OPTN (BioGRID) [PMID 33545068]; PEX14 (IntAct/BioGRID) [PMID 28514442]; POC5 (IntAct) [PMID 35709258]; PTBP3 (IntAct) [PMID 22575643]; PUSL1 (IntAct/BioGRID) [PMID 28514442]; RAB25 (BioGRID) [PMID 37232246]; RALBP1 (IntAct/BioGRID) [PMID 28514442, 33961781]; RIGI (BioGRID) [PMID 32513696]; RNF152 (IntAct/BioGRID) [PMID 21988832]; RYBP (IntAct) [PMID 34316702]; SCGN (IntAct/BioGRID) [PMID 21528130, 26186194, 28514442, 33961781]; SCOC (IntAct/BioGRID) [PMID 28514442]; SRBD1 (IntAct/BioGRID) [PMID 28514442]; SYCE1 (BioGRID) [PMID 33961781]; SYNE1 (BioGRID) [PMID 28625779]; SYNE2 (BioGRID) [PMID 28625779]; TGFBRAP1 (IntAct/BioGRID) [PMID 28514442]; TPM1 (IntAct/BioGRID) [PMID 26186194, 28514442, 33961781].
CROCC interacts with TPM3 (BioGRID) [PMID 33961781]; TRIM25 (BioGRID) [PMID 29117863]; UBR1 (IntAct/BioGRID) [PMID 28514442]; UBR2 (IntAct/BioGRID) [PMID 28514442]; WDR62 (DIP) [PMID 26297806]; WHAMMP3 (BioGRID) [PMID 33961781]; XBP1 (IntAct/BioGRID) [PMID 28514442]; ZRANB1 (BioGRID) [PMID 35944360]; ZYG11B (IntAct/BioGRID) [PMID 28514442].